chondroitin 4-sulfotransferase activity
Drosophila melanogaster, Gene Ontology annotations

Catalysis of the reaction: 3'-phosphoadenosine 5'-phosphosulfate + chondroitin = adenosine 3',5'-bisphosphate + chondroitin 4'-sulfate.

Identifier: GO:0047756
Synonyms: chondroitin 4-sulphotransferase activity
Parent terms: is a chondroitin sulfotransferase activity
Aspect: molecular function
Evidence codes: IMP mutant phenotype; ISS sequence or structural similarity

Genes annotated directly (1):
- CG31743 (uncharacterized protein): enables, IMP PMID:41062067; ISS
